Organism: Gallus gallus
Source: Gene Ontology annotations
Aspect: molecular function
Further genes annotated only to more specific terms: 1507
Evidence codes: IEA electronic annotation

Genes annotated directly (3):
- PCK1 (phosphoenolpyruvate carboxykinase 1): enables, IEA
- PCK2 (phosphoenolpyruvate carboxykinase 2, mitochondrial): enables, IEA
- RRM1 (ribonucleotide reductase catalytic subunit M1): enables, IEA

GO term: purine nucleotide binding
Binding to a purine nucleotide, a compound consisting of a purine nucleoside esterified with (ortho)phosphate.
Identifier: GO:0017076
Parent terms: is a nucleotide binding
Child terms with annotated genes: guanyl nucleotide binding (317); adenyl nucleotide binding (1208); purine deoxyribonucleotide binding (1); purine ribonucleotide binding (1438)
